Organism: Drosophila melanogaster
Source: FlyEnrichr library GO Cellular Component 2018
Set type: genes annotated to a Gene Ontology cellular component

Genes (9):
- Wdr24 (WD repeat domain 24)
- Nprl2 (Nitrogen permease regulator-like 2)
- TER94 (Transitional endoplasmic reticulum 94)
- Vamp7 (Vesicle-associated membrane protein 7)
- Nprl3 (Nitrogen permease regulator-like 3)
- Synj (Synaptojanin)
- Atg8a (Autophagy-related 8a)
- Nup44A (Nucleoporin at 44A)
- mio (missing oocyte)

Gene set: autolysosome (GO:0044754)
